Set: rachis absent WBPhenotype:0001942
Species: Caenorhabditis elegans
Database: WormEnrichr library Phenotypes WormBase 2018
Set type: genes associated with a phenotype

Genes (86):
pas-4, C37C3.2, erfa-1, sec-12, C05C8.7, uba-1, copb-1, sar-1, nmt-1, rpn-2, snr-4, mog-5, rps-7, Y57E12AL.6, arf-5, rpn-3, ran-2, rpl-39, rps-3A, rpn-1, rpl-10a, pbs-2, rpt-3, trcs-2, hsp-1,
rpn-6.1, rpl-31, lars-1, snr-1, snr-6, pas-5, ZC434.4, cdk-1, mup-4, fib-1, pas-6, rpl-26, eif-2beta, rpt-4, cyb-3, rpt-1, eef-1A.1, cmd-1, inx-8, nsf-1, noca-1, csn-6, eif-3.C, gld-1, snr-5,
rps-23, eif-3.I, vha-11, grl-10, rps-8, vps-4, eftu-2, cal-6, rpn-7, pbs-1, tbg-1, snap-1, cdc-25.1, rpl-15, rps-19, rike-1, copa-1, rps-10, rplp-0, chs-1, rpl-12, lpin-1, rps-9, pcf-11, ubq-1,
Y48G8AL.7, cap-1, rpl-17, E03H4.8, inx-9, rps-26, pbs-5, pars-1, ubq-2, snr-7, fasn-1
